sclerosing
Homo sapiens, Harmonizome dataset GeneRIF Biological Term Annotations

Set type: biological term
Association: gene-biological term associations from literature-supported statements describing functions of genes
Measurement: association by literature curation

Genes (80):
- ACE (angiotensin I converting enzyme)
- CAV2 (caveolin 2)
- DOCK8 (dedicator of cytokinesis 8)
- CD28 (CD28 molecule)
- CD274 (CD274 molecule)
- HLA-DRB1 (major histocompatibility complex, class II, DR beta 1)
- TUBA1A (tubulin alpha 1a)
- ICOS (inducible T cell costimulator)
- IFNG (interferon gamma)
- MMP2 (matrix metallopeptidase 2)
- CAV3 (caveolin 3)
- CTLA4 (cytotoxic T-lymphocyte associated protein 4)
- NKX2-1 (NK2 homeobox 1)
- TRPC6 (transient receptor potential cation channel subfamily C member 6)
- MUC1 (mucin 1, cell surface associated)
- NR5A1 (nuclear receptor subfamily 5 group A member 1)
- ESR2 (estrogen receptor 2)
- CLCN7 (Cl-/H+ antiporter 7)
- CCR8 (C-C motif chemokine receptor 8)
- IL2 (interleukin 2)
- CREB3L1 (cAMP responsive element binding protein 3 like 1)
- IL6 (interleukin 6)
- CARD9 (caspase recruitment domain family member 9)
- TCF4 (transcription factor 4)
- IL4 (interleukin 4)
- RET (ret proto-oncogene)
- S100A9 (S100 calcium binding protein A9)
- CTNNB1 (catenin beta 1)
- CLDN1 (claudin 1)
- FOXL2 (forkhead box L2)
- GPR35 (G protein-coupled receptor 35)
- IL2RA (interleukin 2 receptor subunit alpha)
- ABCB4 (ATP binding cassette subfamily B member 4)
- EWSR1 (EWS RNA binding protein 1)
- SFTPA1 (surfactant protein A1)
- TIMP1 (TIMP metallopeptidase inhibitor 1)
- ABCB11 (ATP binding cassette subfamily B member 11)
- TPH1 (tryptophan hydroxylase 1)
- TNC (tenascin C)
- MUC4 (mucin 4, cell surface associated)
- MMP3 (matrix metallopeptidase 3)
- REL (REL proto-oncogene, NF-kB subunit)
- GPBAR1 (G protein-coupled bile acid receptor 1)
- ICAM1 (intercellular adhesion molecule 1)
- FUT2 (fucosyltransferase 2 (H blood group))
- HTR1B (5-hydroxytryptamine receptor 1B)
- HMGA2 (high mobility group AT-hook 2)
- CREB3L2 (cAMP responsive element binding protein 3 like 2)
- KIR3DL1 (killer cell immunoglobulin like receptor, three Ig domains and long cytoplasmic tail 1)
- NR1H4 (nuclear receptor subfamily 1 group H member 4)
- JAK2 (Janus kinase 2)
- BRAF (B-Raf proto-oncogene, serine/threonine kinase)
- MYOD1 (myogenic differentiation 1)
- PRTN3 (proteinase 3)
- MDM2 (MDM2 proto-oncogene)
- CDKN2A (cyclin dependent kinase inhibitor 2A)
- MMP9 (matrix metallopeptidase 9)
- CCR5 (C-C motif chemokine receptor 5)
- CFTR (CF transmembrane conductance regulator)
- IL18 (interleukin 18)
- AR (androgen receptor)
- TP53 (tumor protein p53)
- CCL1 (C-C motif chemokine ligand 1)
- MST1 (macrophage stimulating 1)
- PDCD1 (programmed cell death 1)
- APOE (apolipoprotein E)
- HLA-C (major histocompatibility complex, class I, C)
- CCL5 (C-C motif chemokine ligand 5)
- TLR3 (toll like receptor 3)
- NAPSA (napsin A aspartic peptidase)
- IL21 (interleukin 21)
- CAV1 (caveolin 1)
- TNF (tumor necrosis factor)
- SFTPB (surfactant protein B)
- MMP1 (matrix metallopeptidase 1)
- IL17F (interleukin 17F)
- TP63 (tumor protein p63)
- TNFRSF6B (TNF receptor superfamily member 6b)
- TLR4 (toll like receptor 4)
- FUS (FUS DNA/RNA binding protein)
